Organism: Arabidopsis thaliana
Source: Gene Ontology annotations
Aspect: biological process
Evidence codes: IBA biological aspect of ancestor; IMP mutant phenotype; ISS sequence or structural similarity

Genes annotated directly (4):
- ABCG37 (pleiotropic drug resistance 9): involved in, IMP (has input 2,4-D) PMID:16877699; IMP PMID:20498067
- CDT1 (cadmium tolerance 1): involved in, ISS; IBA
- MT3 (metallothionein 3): involved in, ISS
- PEN3: involved in, IMP PMID:20498067

Further genes annotated to more specific terms (192):
2-Cys Prx B, ABCI4, ABCI5, ADH1, ADK1, ADK2, ALDH10A8, ALDH10A9, ALPHA DOX2, ANNAT1, APX1, APX2, APX3, APX5, APX6, AT1G02260, AT1G05240, AT1G05250, AT1G08110, AT1G14550, AT1G19230, AT1G19550, AT1G22430, AT1G22440, AT1G24110,
AT1G30870, AT1G32780, AT1G34510, AT1G44970, AT1G49570, AT1G60420, AT1G60740, AT1G64710, AT1G65820, AT1G65990, AT1G67280, AT1G68850, AT1G71695, AT1G77100, AT2G07773, AT2G18140, AT2G18150, AT2G18980, AT2G22420, AT2G24800, AT2G34060, AT2G35380, AT2G37130, AT2G38380, AT2G38390,
AT2G39040, AT2G41480, AT2G41705, AT2G43480, AT2G46320, AT3G01190, AT3G03670, AT3G11630, AT3G17070, AT3G21770, AT3G28200, AT3G32980, AT3G42570, AT3G45810, AT3G49960, AT3G50990, AT3G52960, AT3G56350, AT4G04880, AT4G08780, AT4G11230, AT4G11290, AT4G13540, AT4G16270, AT4G17690,
AT4G22110, AT4G25090, AT4G25980, AT4G26010, AT4G30170, AT4G31240, AT4G31760, AT4G33420, AT4G33870, AT4G36430, AT4G37520, AT4G37530, AT5G06580, AT5G06730, AT5G14130, AT5G15180, AT5G17820, AT5G19880, AT5G19890, AT5G24070, AT5G24760, AT5G36270, AT5G39580, AT5G40150, AT5G42250,
AT5G47000, AT5G51890, AT5G58390, AT5G58400, AT5G60010, AT5G64100, AT5G64110, AT5G64120, AT5G66390, AtMg00910, CAD1, CAT1, CAT2, CAT3, CCS, ccsA, CM1, CSD1, CSD2, CSD3, DHAR1, DHAR2, DHAR3, DJ1A, DJ1B,
DJ1C, DJ1D, DOX1, FSD1, FSD2, FSD3, GLX1, GLX2-1, GLX2-4, GLX2-5, GLY2, GLYI4, GPX1, GPX2, GPX3, GPX4, GPX5, GPX6, GPX7, GPX8, GR, GR1, GrxC5, GSTF9, HOT5,
LSU1, LSU2, LSU3, LSU4, MSD1, MTM1, MYB49, MYB72, NTRA, NTRB, NTRC, PA2, PAP1, PAP17, PAP26, PCS2, PER1, PER4, PER64, Prx37, PRX52, PRXCA, PRXCB, PRXIIF, PRXQ,
PRXR1, RBOH F, RBOHA, RBOHB, RBOHD, RCI3, RHD2, RHS18, RHS19, SAPX, SELT, SFGH, SRX, TAPX, TL29, TPX1, TPX2

GO term: cellular detoxification
Any process carried out at the cellular level that reduces or removes the toxicity of a toxic substance. These may include transport of the toxic substance away from sensitive areas and to compartments or complexes whose purpose is sequestration of the toxic substance.
Identifier: GO:1990748
Parent terms: is a cellular process; is a detoxification; part of cellular response to toxic substance
Child terms with annotated genes: cellular oxidant detoxification (158); toxic metabolite repair (3); cellular detoxification of aldehyde (25); cellular detoxification of fluoride (1); cellular detoxification of metal ion (5)
